# Negative Regulation of Humoral Immune Response Mediated by Circulating Immunoglobulin (GO:0002924)

Organism: Homo sapiens
Source: Enrichr library GO Biological Process 2026
Set type: genes annotated to a Gene Ontology biological process
Resource: http://www.geneontology.org/

Genes (9):
- CR1L (complement C3b/C4b receptor 1 like)
- CR1 (complement C3b/C4b receptor 1 (Knops blood group))
- FOXJ1 (forkhead box J1)
- SUSD4 (sushi domain containing 4)
- C4BPB (complement component 4 binding protein beta)
- FCGR2B (Fc gamma receptor IIb)
- CD46 (CD46 molecule)
- CR2 (complement C3d receptor 2)
- C4BPA (complement component 4 binding protein alpha)
